acyltransferase activity
Danio rerio, Gene Ontology annotations

Catalysis of the transfer of an acyl group from one compound (donor) to another (acceptor).

Identifier: GO:0016746
Synonyms: transferase activity, transferring acyl groups
Parent terms: is a transferase activity
Child terms with annotated genes: acyltransferase activity, transferring groups other than amino-acyl groups (159); aminoacyltransferase activity (329); acyltransferase activity, acyl groups converted into alkyl on transfer (5); amino acid acyltransferase activity (7)
Aspect: molecular function
Further genes annotated only to more specific terms: 460
Evidence codes: IBA biological aspect of ancestor; IEA electronic annotation

Genes annotated directly (5):
- mboat1 (membrane bound O-acyltransferase domain containing 1): enables, IBA
- agpat5 (1-acylglycerol-3-phosphate O-acyltransferase 5 (lysophosphatidic acid acyltransferase, epsilon)): enables, IEA; IBA
- mboat2a (membrane bound O-acyltransferase domain containing 2a): enables, IBA
- mboat2b (membrane bound O-acyltransferase domain containing 2b): enables, IBA
- lclat1 (lysocardiolipin acyltransferase 1): enables, IEA; IBA

Genes annotated directly: enables, IEA (33):
acat1, agpat3, agpat4, agpat9l, chata, chatb, cpt1a2b, cpt1aa, cpt1ab, cpt1b, cpt2, cratb, fasn, fasn2, gnpat, gnpat2, gpam, gpat3, hmgcs1, lpcat1, lpcat2, lpcat4, oxsm, pdhx, pigw,
pks1, si:ch211-223a10.1, si:ch211-256m1.8, tafazzin, zdhhc14, zdhhc20b, zdhhc22, zdhhc23a
